Microphthalmia syndromic 8
Homo sapiens, Enrichr library Rare Diseases AutoRIF Gene Lists

Set type: genes associated with a disease
Resource: https://amp.pharm.mssm.edu/geneshot/

Genes (20):
SOX2 SAG GJB2 PDE6D PIEZO2 FOXE3 CHRND OTX2 CRYBA4 VSX1 MITF CHD7 COL4A1 VSX2 PEX2 CHRNG ZFHX4 CRYBB1 OPA1 MFRP
